Organism: Rattus norvegicus
Source: Gene Ontology annotations
Aspect: biological process
Evidence codes: IDA direct assay; IEA electronic annotation; IMP mutant phenotype; ISO sequence orthology; ISS sequence or structural similarity

Genes annotated directly (26):
- Egf (epidermal growth factor): involved in, IDA PMID:3093142
- Fgfr4 (fibroblast growth factor receptor 4): involved in, ISS; ISO
- Tnf (tumor necrosis factor): involved in, IDA PMID:9395232
- Ptk2b (protein tyrosine kinase 2 beta): involved in, IMP PMID:21451101
- Gsk3b (glycogen synthase kinase 3 beta): involved in, IMP PMID:12721208
- C3ar1 (complement C3a receptor 1): involved in, IMP PMID:23713944
- Ptger2 (prostaglandin E receptor 2): involved in, IDA PMID:14518568
- Ccna2 (cyclin A2): involved in, IMP PMID:18667424
- Ptger4 (prostaglandin E receptor 4): involved in, IDA PMID:14518568
- Htr2a (5-hydroxytryptamine receptor 2A): involved in, IMP PMID:18358471
- Pdgfrb (platelet derived growth factor receptor beta): involved in, ISS; ISO
- Fgf2 (fibroblast growth factor 2): involved in, IEA; ISO
- Prkd2 (protein kinase D2): involved in, ISS; IEA; ISO
- Hgf (hepatocyte growth factor): involved in, ISO
- Arrb2 (arrestin, beta 2): involved in, IMP PMID:19254952
- Gfer (growth factor, augmenter of liver regeneration): involved in, IDA PMID:16937468
- Cyp1b1 (cytochrome P450, family 1, subfamily b, polypeptide 1): involved in, IMP PMID:20439821
- Vegfa (vascular endothelial growth factor A): involved in, ISO
- Smoc2 (SPARC related modular calcium binding 2): involved in, IEA; ISO
- Crhr2 (corticotropin releasing hormone receptor 2): involved in, IMP PMID:16005543
- Pak3 (p21 (RAC1) activated kinase 3): involved in, IMP PMID:12890786
- Nfatc1 (nuclear factor of activated T-cells 1): involved in, IMP PMID:18667424
- Camk2d (calcium/calmodulin-dependent protein kinase II delta): involved in, IMP PMID:17267544
- Ddx39b (DExD-box helicase 39B): involved in, IMP PMID:22446327
- Pdgfb (platelet derived growth factor subunit B): involved in, ISS; ISO
- Nox4 (NADPH oxidase 4): involved in, ISO

Further genes annotated to more specific terms (25):
- Cct6a (chaperonin containing TCP1 subunit 6A)
- Cct4 (chaperonin containing TCP1 subunit 4)
- Cct3 (chaperonin containing TCP1 subunit 3)
- Cct2 (chaperonin containing TCP1 subunit 2)
- Rfc2 (replication factor C subunit 2)
- Hnrnpd (heterogeneous nuclear ribonucleoprotein D)
- Naf1 (nuclear assembly factor 1 ribonucleoprotein)
- Atr (ATR checkpoint kinase)
- Gch1 (GTP cyclohydrolase 1)
- Pot1 (protection of telomeres 1)
- Atm (ATM serine/threonine kinase)
- Ptges3 (prostaglandin E synthase 3)
- Terc (telomerase RNA component)
- Ctnnb1 (catenin beta 1)
- Cct5 (chaperonin containing TCP1 subunit 5)
- Tnks (tankyrase)
- Dkc1 (dyskerin pseudouridine synthase 1)
- Fbxo4 (F-box protein 4)
- Wrap53 (WD repeat containing, antisense to TP53)
- Parn (poly(A)-specific ribonuclease)
- Chtf8 (chromosome transmission fidelity factor 8)
- Cct8 (chaperonin containing TCP1 subunit 8)
- Cct7 (chaperonin containing TCP1 subunit 7)
- Tcp1 (t-complex 1)
- Hnrnpa1 (heterogeneous nuclear ribonucleoprotein A1)

GO term: positive regulation of DNA biosynthetic process
Any process that activates or increases the frequency, rate or extent of DNA biosynthetic process.
Identifier: GO:2000573
Synonyms: positive regulation of DNA anabolism; positive regulation of DNA biosynthesis; positive regulation of DNA formation; positive regulation of DNA synthesis
Parent terms: is a positive regulation of macromolecule biosynthetic process; is a positive regulation of DNA metabolic process; is a regulation of DNA biosynthetic process
Regulates: positively regulates DNA biosynthetic process
Child terms with annotated genes: positive regulation of telomere maintenance via telomerase (23); positive regulation of DNA-directed DNA polymerase activity (2)
